Organism: Danio rerio
Source: FishEnrichr library GO Biological Process GeneRIF Predicted zscore
Set type: genes predicted for the term from their co-expression with genes already linked to it

Genes (94):
- vclb (vinculin b)
- wls (Wnt ligand secretion mediator)
- plxnb2a.1 (plexin b2a, tandem duplicate 1)
- sox2 (SRY-box transcription factor 2)
- greb1 (growth regulating estrogen receptor binding 1)
- lamb1a (laminin subunit beta 1a)
- alcamb (activated leukocyte cell adhesion molecule b)
- smo (smoothened, frizzled class receptor)
- fabp2 (fatty acid binding protein 2, intestinal)
- prpf8 (pre-mRNA processing factor 8)
- gli1 (GLI family zinc finger 1)
- dla (deltaA)
- smarca4a (SWI/SNF related BAF chromatin remodeling complex subunit ATPase 4a)
- cdh2 (cadherin 2, type 1, N-cadherin (neuronal))
- col4a5 (collagen type IV alpha 5 chain)
- ewsr1a (EWS RNA binding protein 1a)
- mthfd1b (methylenetetrahydrofolate dehydrogenase (NADP+ dependent) 1b)
- krt8 (keratin 8)
- cad (carbamoyl-phosphate synthetase 2, aspartate transcarbamylase, and dihydroorotase)
- inppl1a (inositol polyphosphate phosphatase like 1a)
- gja1b (gap junction protein alpha 1b)
- tp63 (tumor protein p63)
- ybx1 (Y box binding protein 1)
- dlx3b (distal-less homeobox 3b)
- meis3 (myeloid ecotropic viral integration site 3)
- myo1b (myosin IB)
- fzd7a (frizzled class receptor 7a)
- cd2ap (CD2 associated protein)
- slc4a4a (solute carrier family 4 member 4a)
- mttp (microsomal triglyceride transfer protein)
- fn1a (fibronectin 1a)
- net1 (neuroepithelial cell transforming 1)
- cemip2 (cell migration inducing hyaluronidase 2)
- jam3b (junctional adhesion molecule 3b)
- fabp1b.1 (fatty acid binding protein 1b, tandem duplicate 1)
- cxadr (CXADR cell adhesion molecule)
- sec24d (SEC24 homolog D, COPII coat complex component)
- dlc (deltaC)
- cyp2aa9 (cytochrome P450, family 2, subfamily AA, polypeptide 9)
- gli2b (GLI family zinc finger 2b)
- col4a6 (collagen, type IV, alpha 6)
- rab11a (RAB11a, member RAS oncogene family)
- gata6 (GATA binding protein 6)
- csad (cysteine sulfinic acid decarboxylase)
- fras1 (Fraser extracellular matrix complex subunit 1)
- ctnna1 (catenin alpha 1)
- notch3 (notch receptor 3)
- vangl2 (VANGL planar cell polarity protein 2)
- akt2 (AKT serine/threonine kinase 2)
- tfap2c (transcription factor AP-2 gamma (activating enhancer binding protein 2 gamma))
- igf2bp1 (insulin like growth factor 2 mRNA binding protein 1)
- creb3l2 (cAMP responsive element binding protein 3 like 2)
- wnt5b (wingless-type MMTV integration site family, member 5b)
- jupa (junction plakoglobin a)
- dld (deltaD)
- arf1 (ARF GTPase 1)
- ajuba (ajuba LIM protein)
- fgfr1a (fibroblast growth factor receptor 1a)
- gli2a (GLI family zinc finger 2a)
- fgfr2 (fibroblast growth factor receptor 2)
- dag1 (dystroglycan 1)
- panx1a (pannexin 1a)
- ephb4b (eph receptor B4b)
- paics (phosphoribosylaminoimidazole carboxylase, phosphoribosylaminoimidazole succinocarboxamide synthetase)
- slc1a2b (solute carrier family 1 member 2b)
- frem3 (Fras1 related extracellular matrix 3)
- cers2b (ceramide synthase 2b)
- slc16a1b (solute carrier family 16 member 1b)
- gspt1l (G1 to S phase transition 1, like)
- heatr1 (HEAT repeat containing 1)
- ism1 (isthmin 1)
- sec31a (SEC31 homolog A, COPII coat complex component)
- sulf1 (sulfatase 1)
- cldn5a (claudin 5a)
- boc (BOC cell adhesion associated, oncogene regulated)
- frem1b (Fras1 related extracellular matrix 1b)
- ephb4a (eph receptor B4a)
- myo5b (myosin VB)
- grhl1 (grainyhead like transcription factor 1)
- tfap2a (transcription factor AP-2 alpha)
- wnt3a (wingless-type MMTV integration site family, member 3A)
- dusp6 (dual specificity phosphatase 6)
- gpc4 (glypican 4)
- yap1 (Yes1 associated transcriptional regulator)
- epha4a (eph receptor A4a)
- fbn3 (fibrillin 3)
- hoxb1a (homeobox B1a)
- myh9a (myosin, heavy chain 9a, non-muscle)
- plod1a (procollagen-lysine, 2-oxoglutarate 5-dioxygenase 1a)
- pard6gb (par-6 family cell polarity regulator gamma b)
- lama1 (laminin subunit alpha 1)
- col18a1a (collagen type XVIII alpha 1 chain a)
- mmp15b (matrix metallopeptidase 15b)
- hmcn2 (hemicentin 2)

Set: ceramide catabolic process (GO:0046514)
